# prostatitis

Organism: Xenopus tropicalis
Source: Alliance of Genome Resources disease annotations
Evidence codes: IEA electronic annotation

Infiltration of inflammatory cells into the parenchyma of PROSTATE. The subtypes are classified by their varied laboratory analysis, clinical presentation and response to treatment.

Associated genes (8):
- bambi (BMP and activin membrane-bound inhibitor): marker via orthology, IEA based on BAMBI (Hsa)
- cxcl2 (C-X-C motif chemokine ligand 2): marker via orthology, IEA based on Cxcl1 (Rno)
- cyp19a1 (cytochrome P450 family 19 subfamily A member 1): implicated via orthology, IEA based on CYP19A1 (Hsa)
- dnmt3a (DNA (cytosine-5-)-methyltransferase 3 alpha): marker via orthology, IEA based on Dnmt3a (Rno)
- il10 (interleukin 10): marker via orthology, IEA based on Il10 (Rno)
- nqo1 (NAD(P)H dehydrogenase, quinone 1): marker via orthology, IEA based on Nqo1 (Rno)
- ptgs2 (prostaglandin-endoperoxide synthase 2): marker via orthology, IEA based on Ptgs2 (Rno)
- smad4 (SMAD family member 4): marker via orthology, IEA based on Smad4 (Rno)

Identifier: DOID:14654
Synonyms: acute bacterial prostatitis; Asymptomatic Inflammatory Prostatitis; Chronic Bacterial Prostatitis; chronic prostatitis with chronic pelvic pain syndrome
Parent terms: is a prostate disease
